Transcription factor: TWIST2 (twist family bHLH transcription factor 2)
Species: Homo sapiens
Database: ChEA3 tissue library, osteoblast
Content: genes co-expressed with the factor in samples of this tissue

Co-expressed genes (299):
RP11-78F17.3 F10 TCIM ALDH1A1 FOXF1 PLEKHA6 SIM1 ZNF519P3 OLFM4 GLDN C3 FBLN2 SOCS1 RAB3D EPHB6 CYP19A1 PDZK1IP1 MEIS1 AC114755.3 SLC39A8 CLIC6 LINC02572 WNT2 TBX4 FOXF2
CFAP126 SERINC2 MASP1 APOD BRINP2 TBX5 SOD3 ADH1B TDRD10 ACVRL1 ADAM33 OTULINL RIPOR3 ANO4 SHC3 OSR2 SNX19P2 HLA-H CYP7B1 CP IRAK3 ADM SALL1 CD1D CRABP1
SAA2 PTK2B RP11-44N12.4 OAF SFRP1 EDNRB TNFSF13B SYPL2 TRANK1 TTTY25P S1PR3 CIMAP1B CHRM2 STRA6 CNNM1 SLC10A6 RASL11A TNFAIP2 PRIMA1 SECTM1 CLUHP1 CTD-2230M5.3 DEFB129 KRTAP13-6P MED15P4
NDUFA5P8 RP11-715L17.1 RPL7AP12 TIMM17BP1 TRIM51DP DAB1 CLDN7 LGALS9 JAK3 SOD2 ADCY3 NYNRIN CLU BHLHE22 ISL2 CYP24A1 KRT38 CD79B MTATP6P13 GPRC5B TNFSF14 RP1-4G17.5 ADH1A SAA2-SAA4 RASL12
HPSE2 PRSS59P GRK5 MAB21L1 CEBPB C1QTNF1 ECE1 C1RL RARRES2 LMTK3 TLE1 SHOX2 FBLN1 PISD POU2AF3 KCNIP2 EIF4BP2 HCG4P11 CEBPD PITX1 SERPING1 C1R HSD11B1 CPXM2 OR7E4P
IRS2 SNCAIP COL7A1 CFB OR10Q1 HOXD12 DPT CHRDL1 APCDD1 TBX3 CTD-2545G14.7 HOXC13 ADGRD1 RP11-104C4.4 DKK1 STAT5B ROM1 POM121L7P DENND2D ACKR4 LDB1 RGCC RARRES1 RGL3 STOM
CLDN23 POM121L1P REXO1L2P PKD1L2 ZFP36 GPR153 SULT1C2 PSG9 KRTAP10-9 BATF2 SLC26A6 PGM5 CHKB-CPT1B ATXN7L2 POM121L9P C10orf105 FAM167B OR13C2 POR RP11-15E1.6 OSR1 PRKG2 POM121L3P GRIA1 SAA1
EIF4A2P3 LYPD3 YPEL4 CAPN3 UNC93B2 FRAS1 RASL11B PIK3R1 AGTRAP CSF1 GJD3 SORBS1 ORM1 RP11-396M11.1 TYMP C1S LRP1B MBL1P AC018738.2 RBMS1P1 RP11-887P2.3 ZBTB16 CBX7 GGTLC2 ADGRA2
ARID3A METTL25B TBKBP1 SIX5 IGBP1P5 RP11-54F2.1 PCDH8 STEAP2 MYLKP1 IRF2BPL CASP1 CD248 BMP4 OR4D8P SLC25A5P9 EEPD1 GLUL CFD CH25H CD7 PGAM2 AVIL ALDH3B1 TNFSF12 RPL3P2
OBSL1 MBL3P TMT1A UNC93B5 LY75-CD302 GRAMD1A AC234582.2 ACBD4 MAP3K12 XPC TMEM140 TMEM25 RGS2 PTPRU CRTC1 SERPINH1P1 RP3-509I19.1 PZP2P OPRL1 NDN PRR5 ELF3 NAMPTP1 MAGEC2 SLC40A1
ITPKC RPL36A-HNRNPH2 DGAT2 GRTP1 IRX1 COL16A1 CDC20P1 ARHGEF25 KRT8P48 TWIST1 TSPOAP1 RP11-14J7.7 SAA3P UGT1A3 MGAT1 TRABD2A MARCHF10 ADRA1B OR7D4 PIDD1 DAPK2 IFITM9P CDC42EP4 TMEM79 FAM20C
ARAP1 BCRP4 HCG4P7 EHD3 IL15RA ADHFE1 XXBAC-BPG246D15.9 PGM5P4 CH17-478G19.2 SHOX HOXD13 PCDH8P1 FBLN5 CSF3 CYB5A AC009963.6 GSTM5 CSPG4P3Y CSPG4P4Y CPT1C CLDN11 RBPMS ENGASE CYP27A1
